Organism: Homo sapiens
Source: Enrichr library PFOCR Pathways 2023
Set type: genes read from a pathway figure of a published paper
Resource: https://pfocr.wikipathways.org/

Genes (13):
BID CD40 EAF2 FADD FOS MADD STRAP TANK TBK1 TNF TRADD TRAF2 TRAF3

Gene list: PMC4931961 F3
Study: PMC4931961
